Set: monocarboxylic acid catabolic process
Species: Homo sapiens
Database: Harmonizome dataset GO Biological Process Annotations 2025
Description: The chemical reactions and pathways resulting in the breakdown of monocarboxylic acids, any organic acid containing one carboxyl (-COOH) group. (Gene Ontology, GO_0072329)
Link: http://amigo.geneontology.org/amigo/term/GO:0072329
Set type: biological process
Association: gene-biological process associations from curated gene annotations
Measurement: association by literature curation

Genes (23):
ACAA1 ACBD5 ACOT7 ACOT8 ACOX1 AGXT AGXT2 CYP26A1 CYP26B1 CYP26C1 CYP2W1 ECI2 FA2H FAH HAO1 HOGA1 LDHD LPIN1 LPIN2 LPIN3 NUDT19 PLA2G15 PPARD
